Organism: Homo sapiens
Source: Probes & Drugs

Targets (4):
- ADRA2B (adrenoceptor alpha 2B): biochemical pActivity 5.58
- PNMT (phenylethanolamine N-methyltransferase): biochemical pActivity 4.55
- ADRA2C (adrenoceptor alpha 2C): biochemical pActivity 5.58
- ADRA2A (adrenoceptor alpha 2A): biochemical pActivity 5.58

Compound: PD180117
